Organism: Caenorhabditis elegans
Source: Alliance of Genome Resources disease annotations
Evidence codes: IEA electronic annotation

Associated genes (5):
- ntr-1 (G-protein coupled receptors family 1 profile domain-containing protein;Nematocin receptor 1): implicated via orthology, IEA based on OXTR (Hsa)
- unc-63 (Acetylcholine receptor subunit alpha-type unc-63): implicated via orthology, IEA based on CHRNB3 (Hsa)
- unc-38 (Acetylcholine receptor subunit alpha-type unc-38): implicated via orthology, IEA based on CHRNB3 (Hsa)
- ntr-2 (Nematocin receptor 2): implicated via orthology, IEA based on OXTR (Hsa)
- acr-8 (AcetylCholine Receptor): implicated via orthology, IEA based on CHRNB3 (Hsa)

Further genes annotated to more specific terms (14):
- pgp-12 (P-GlycoProtein related)
- pgp-9 (P-GlycoProtein related)
- pgp-1 (Multidrug resistance protein pgp-1)
- pgp-8 (P-GlycoProtein related)
- pgp-6 (P-GlycoProtein related)
- pgp-4 (P-GlycoProtein related)
- pgp-3 (Multidrug resistance protein pgp-3)
- tph-1 (Biopterin-dependent aromatic amino acid hydroxylase family profile domain-containing protein)
- pgp-5 (P-GlycoProtein related)
- pgp-14 (P-glycoprotein 14)
- pgp-2 (ABC-type xenobiotic transporter)
- ser-4 (G-protein coupled receptors family 1 profile domain-containing protein)
- stg-1 (STarGazin (mammalian calcium channel) homolog)
- pgp-7 (P-GlycoProtein related)

Disease: personality disorder
A disease of mental health that involve long-term patterns of thoughts and behaviors that cause serious problems with relationships and work.
Identifier: DOID:1510
Synonyms: As If Personality; character disorder; Impulse Ridden Personality; Inadequate Personality; personality disorders
Parent terms: is a disease of mental health
Child terms with annotated genes: borderline personality disorder (1); antisocial personality disorder (13)
